cellular response to mycophenolic acid
Homo sapiens, Gene Ontology annotations

Any process that results in a change in state or activity of a cell (in terms of movement, secretion, enzyme production, gene expression, etc.) as a result of a mycophenolic acid stimulus.

Identifier: GO:0071506
Synonyms: cellular response to mycophenolate
Parent terms: is a response to mycophenolic acid; is a cellular response to oxygen-containing compound
Aspect: biological process
Evidence codes: ISS sequence or structural similarity

Genes annotated directly (2):
- EGR1 (early growth response 1): involved in, ISS
- PDGFB (platelet derived growth factor subunit B): involved in, ISS
